Organism: Homo sapiens
Source: Alliance of Genome Resources disease annotations
Evidence codes: IAGP association of genotype and phenotype

Associated genes (1):
- ANLN (anillin, actin binding protein): implicated, IAGP

Disease: focal segmental glomerulosclerosis 8
A focal segmental glomerulosclerosis that has material basis in an autosomal dominant mutation of the ANLN gene on chromosome 7p14.2.
Identifier: DOID:0111133
Synonyms: ANLN-related condition; FSGS8
Parent terms: is a autosomal dominant disease; is a focal segmental glomerulosclerosis
